GO term: L-histidine import across plasma membrane
Species: Macaca mulatta
Database: Gene Ontology annotations
Description: The directed movement of L-histidine from outside of a cell, across the plasma membrane and into the cytosol.
Identifier: GO:1903810
Synonyms: L-histidine import into cell
Parent terms: is a L-histidine transmembrane transport; is a amino acid import across plasma membrane
Aspect: biological process
Evidence codes: IEA electronic annotation

Genes annotated directly (2):
- SLC7A1 (solute carrier family 7 member 1): involved in, IEA
- SLC38A3 (solute carrier family 38 member 3): involved in, IEA
